PMC3551738 F3
Homo sapiens, Enrichr library PFOCR Pathways 2023

Study: PMC3551738
Set type: genes read from a pathway figure of a published paper
Resource: https://pfocr.wikipathways.org/

Genes (30):
- TYK2 (tyrosine kinase 2)
- MECP2 (methyl-CpG binding protein 2)
- ITGAM (integrin subunit alpha M)
- TNFAIP3 (TNF alpha induced protein 3)
- C4B (complement C4B (Chido/Rodgers blood group))
- PRDM1 (PR/SET domain 1)
- C4A (complement C4A (Chido/Rodgers blood group))
- STAT4 (signal transducer and activator of transcription 4)
- CRP (C-reactive protein)
- TRAF6 (TNF receptor associated factor 6)
- FCGR2B (Fc gamma receptor IIb)
- C1QB (complement C1q B chain)
- FCGR3B (Fc gamma receptor IIIb)
- IRF5 (interferon regulatory factor 5)
- FCGR2A (Fc gamma receptor IIa)
- IRAK1 (interleukin 1 receptor associated kinase 1)
- FCGR1
- FCGR4
- FCGR1BP (Fc gamma receptor Ib, pseudogene)
- ETS1 (ETS proto-oncogene 1, transcription factor)
- C1QA (complement C1q A chain)
- FCGR3
- BLK (BLK proto-oncogene, Src family tyrosine kinase)
- C2 (complement C2)
- TNFSF4 (TNF superfamily member 4)
- BANK1 (B cell scaffold protein with ankyrin repeats 1)
- FCGR3A (Fc gamma receptor IIIa)
- TNIP1 (TNFAIP3 interacting protein 1)
- UBE2L3 (ubiquitin conjugating enzyme E2 L3)
- FCGR1A (Fc gamma receptor Ia)
